Organism: Rattus norvegicus
Source: Gene Ontology annotations
Aspect: molecular function
Evidence codes: IDA direct assay; IEA electronic annotation; ISO sequence orthology; ISS sequence or structural similarity

Genes annotated directly (3):
- Aldh6a1 (aldehyde dehydrogenase 6 family, member A1): enables, IDA PMID:1540637
- Ppt2 (palmitoyl-protein thioesterase 2): enables, ISS; IEA; ISO
- Ptprt (protein tyrosine phosphatase, receptor type, T): enables, ISO

Genes annotated directly: enables, IEA (10):
- Acot2 (acyl-CoA thioesterase 2)
- Acnat2 (acyl-coenzyme A amino acid N-acyltransferase 2)
- Acot11 (acyl-CoA thioesterase 11)
- Acot1 (acyl-CoA thioesterase 1)
- Acot7 (acyl-CoA thioesterase 7)
- Acot3 (acyl-CoA thioesterase 3)
- Baat (bile acid CoA:amino acid N-acyltransferase)
- Acnat1 (acyl-coenzyme A amino acid N-acyltransferase 1)
- Acot4 (acyl-CoA thioesterase 4)
- Acot12 (acyl-CoA thioesterase 12)

Further genes annotated to more specific terms (38):
- Abcd1 (ATP binding cassette subfamily D member 1)
- Abcd2 (ATP binding cassette subfamily D member 2)
- Abcd3 (ATP binding cassette subfamily D member 3)
- Abhd10 (abhydrolase domain containing 10, depalmitoylase)
- Abhd12 (abhydrolase domain containing 12, lysophospholipase)
- Abhd13 (abhydrolase domain containing 13)
- Abhd17a (abhydrolase domain containing 17A, depalmitoylase)
- Abhd17b (abhydrolase domain containing 17B, depalmitoylase)
- Abhd17c (abhydrolase domain containing 17C, depalmitoylase)
- Acaa2 (acetyl-CoA acyltransferase 2)
- Acat2l1 (acetyl-CoA acetyltransferase 2-like 1)
- Acot13 (acyl-CoA thioesterase 13)
- Acot5 (acyl-CoA thioesterase 5)
- Acot8 (acyl-CoA thioesterase 8)
- Acot9 (acyl-CoA thioesterase 9)
- Acsbg2 (acyl-CoA synthetase bubblegum family member 2)
- Cln5 (CLN5 lysosomal BMP synthase)
- Clybl (citramalyl-CoA lyase)
- Cpt1c (carnitine palmitoyltransferase 1c)
- Desi1 (desumoylating isopeptidase 1)
- Desi2 (desumoylating isopeptidase 2)
- Esd (esterase D)
- Fasn (fatty acid synthase)
- Hadha (hydroxyacyl-CoA dehydrogenase trifunctional multienzyme complex subunit alpha)
- Hagh
- Haghl (hydroxyacylglutathione hydrolase-like)
- Hibch
- Hnf4a (hepatocyte nuclear factor 4, alpha)
- Lypla1 (lysophospholipase 1)
- Lypla2 (lysophospholipase 2)
- Lyplal1 (lysophospholipase-like 1)
- Mblac2 (metallo-beta-lactamase domain containing 2)
- Olah
- Pla2g6 (phospholipase A2 group VI)
- Pnkd (PNKD metallo-beta-lactamase domain containing)
- Ppt1 (palmitoyl-protein thioesterase 1)
- Them4 (thioesterase superfamily member 4)
- Them5 (thioesterase superfamily member 5)

GO term: thiolester hydrolase activity
Catalysis of the reaction: RCO-SR' + H2O = RCOOH + HSR'. This reaction is the hydrolysis of a thiolester bond, an ester formed from a carboxylic acid and a thiol (i.e., RCO-SR'), such as that found in acetyl-coenzyme A.
Identifier: GO:0016790
Synonyms: thiolesterase activity
Parent terms: is a hydrolase activity, acting on ester bonds
Child terms with annotated genes: hydroxyacylglutathione hydrolase activity (3); palmitoyl-(protein) hydrolase activity (14); acyl-CoA hydrolase activity (33); fatty acyl-[ACP] hydrolase activity (2); S-formylglutathione hydrolase activity (1)
